Organism: Homo sapiens
Source: Enrichr library Rummagene kinases
Set type: gene sets mined from supplementary tables of open-access papers
Resource: https://rummagene.com/

Genes (25):
INTS6, TMEM106B, DCAF8, KLHDC10, HIC2, ZNF362, MTMR10, DCC, CELSR3, ARHGEF11, ARFGAP2, VPS41, STX16, DYNC1LI2, SLC2A1, GAPVD1, FOXO3, AMOT, TCF7L1, SLC6A1, SETD5, ASB1, LRRFIP1, ACVR2B, SOX5

Gene list: PMC5149564-10434 2016 5133 MOESM3 ESM.docx-2-CDK19 CDK19
Study: PMC5149564
